Gcsam
Mus musculus, miEAA, miRTarBase mature

microRNAs (2):
mmu-miR-3095-3p, mmu-miR-881-3p
